Sox5 (SRY (sex determining region Y)-box 5)
Mus musculus, TFLink, small-scale evidence

Targets (6):
- Catsper1 (cation channel, sperm associated 1): inferred by curator [TRRUST]; PMID 29087512, 25101494
- Ifi204 (interferon activated gene 204): inferred by curator [TRRUST]; PMID 29087512, 18636074
- Nfkbib (nuclear factor of kappa light polypeptide gene enhancer in B cells inhibitor, beta): inferred by curator [TRRUST]; PMID 12475944, 29087512
- Pthlh (parathyroid hormone-like peptide): inferred by curator [TRRUST]; PMID 19759178, 29087512
- Sox10 (SRY (sex determining region Y)-box 10): inferred by curator [TRRUST]; PMID 29087512, 18703590
- Spag6l (sperm associated antigen 6-like): inferred by curator [TRRUST]; PMID 20668334, 29087512
